Organism: Homo sapiens
Source: Harmonizome dataset GO Biological Process Annotations 2023
Set type: biological process
Association: gene-biological process associations from curated gene annotations
Measurement: association by literature curation

Genes (10):
- ANKLE2 (ankyrin repeat and LEM domain containing 2)
- BANF1 (barrier to autointegration nuclear assembly factor 1)
- BROX (BRO1 domain and CAAX motif containing)
- RCC1 (regulator of chromosome condensation 1)
- REEP3 (receptor accessory protein 3)
- REEP4 (receptor accessory protein 4)
- SIRT2 (sirtuin 2)
- SPAST (spastin)
- UBE2I (ubiquitin conjugating enzyme E2 I)
- VPS4A (vacuolar protein sorting 4 homolog A)

Set: mitotic nuclear membrane organization
Link: http://amigo.geneontology.org/amigo/term/GO_0101024
